Organism: Homo sapiens
Source: miEAA, GO Annotations indirect mature

microRNAs (117):
- hsa-miR-642b-3p
- hsa-miR-548ad-5p
- hsa-miR-548bb-5p
- hsa-miR-6073
- hsa-miR-548ak
- hsa-miR-130a-3p
- hsa-miR-3125
- hsa-miR-941
- hsa-miR-548i
- hsa-miR-4280
- hsa-miR-17-5p
- hsa-miR-6792-3p
- hsa-miR-548o-5p
- hsa-miR-4738-5p
- hsa-miR-6813-3p
- hsa-miR-6791-5p
- hsa-miR-301a-5p
- hsa-miR-93-5p
- hsa-miR-548g-3p
- hsa-miR-548as-3p
- hsa-miR-378g
- hsa-miR-335-5p
- hsa-miR-548ar-5p
- hsa-miR-186-5p
- hsa-miR-1183
- hsa-miR-454-3p
- hsa-miR-301b-5p
- hsa-miR-6752-3p
- hsa-miR-6730-3p
- hsa-miR-519c-3p
- hsa-miR-4446-5p
- hsa-miR-500b-3p
- hsa-miR-23a-3p
- hsa-miR-548ae-5p
- hsa-miR-362-3p
- hsa-miR-4428
- hsa-miR-4292
- hsa-miR-4526
- hsa-miR-3606-5p
- hsa-miR-130b-3p
- hsa-miR-6830-5p
- hsa-miR-548ap-3p
- hsa-miR-498-5p
- hsa-miR-559
- hsa-miR-548ap-5p
- hsa-miR-106b-5p
- hsa-miR-331-3p
- hsa-miR-3660
- hsa-miR-519a-3p
- hsa-miR-1228-3p
- hsa-miR-5006-3p
- hsa-miR-6859-5p
- hsa-miR-203a-3p
- hsa-miR-668-5p
- hsa-miR-4313
- hsa-miR-5680
- hsa-miR-873-5p
- hsa-miR-583
- hsa-miR-3916
- hsa-miR-6508-5p
- hsa-miR-548t-3p
- hsa-miR-561-5p
- hsa-miR-20b-3p
- hsa-miR-4674
- hsa-miR-548y
- hsa-miR-410-3p
- hsa-miR-590-3p
- hsa-miR-548aq-5p
- hsa-miR-8067
- hsa-miR-939-3p
- hsa-miR-20a-5p
- hsa-miR-519d-3p
- hsa-miR-548at-3p
- hsa-miR-548as-5p
- hsa-miR-548d-5p
- hsa-miR-6124
- hsa-miR-6719-3p
- hsa-miR-6850-3p
- hsa-miR-20b-5p
- hsa-miR-142-3p
- hsa-miR-301b-3p
- hsa-miR-3065-5p
- hsa-miR-548w
- hsa-miR-193b-3p
- hsa-miR-548b-5p
- hsa-miR-329-3p
- hsa-miR-548ay-3p
- hsa-miR-670-5p
- hsa-miR-4691-5p
- hsa-miR-548ab
- hsa-miR-548a-5p
- hsa-miR-548c-5p
- hsa-miR-548j-5p
- hsa-miR-548aa
- hsa-miR-548au-5p
- hsa-miR-8485
- hsa-miR-548h-5p
- hsa-miR-183-5p
- hsa-miR-1276
- hsa-miR-921
- hsa-miR-3914
- hsa-miR-4755-5p
- hsa-miR-133a-3p
- hsa-miR-548ay-5p
- hsa-miR-548am-5p
- hsa-miR-519b-3p
- hsa-miR-1257
- hsa-miR-642a-3p
- hsa-miR-4311
- hsa-miR-548n
- hsa-miR-339-5p
- hsa-miR-301a-3p
- hsa-miR-133b
- hsa-miR-4437
- hsa-miR-4790-3p
- hsa-miR-4295
- hsa-miR-3666

microRNA set: inositol-1,4,5-trisphosphate 3-kinase activity (GO:0008440)
